Structure: caudal ganglionic eminence subventricular zone
Species: Mus musculus
Database: Alliance of Genome Resources curated wild-type expression
Identifier: EMAPA:38301
Parent terms: is a ganglionic eminence subventricular zone; part of caudal ganglionic eminence
Aspect: anatomical structure

Genes expressed here (12):
- Tubb3 (tubulin, beta 3 class III): (TS22, RNA in situ) PMID:35175194; (TS20, RNA in situ) PMID:35175194
- Gucy1a1 (guanylate cyclase 1, soluble, alpha 1): (TS22, RNA in situ) PMID:35175194; (TS21, RNA in situ) PMID:24155296; 1 more
- Rprm (reprimo, TP53 dependent G2 arrest mediator candidate): (TS20, RNA in situ) PMID:35175194
- Ccnd2 (cyclin D2): (TS20, RNA in situ) PMID:35175194; (TS20, immunohistochemistry) PMID:16627858; 1 more
- Sox6 (SRY (sex determining region Y)-box 6): (TS22, RNA in situ) PMID:35175194
- Ccnd1 (cyclin D1): (TS22, immunohistochemistry) PMID:16627858; (TS20, immunohistochemistry) PMID:16627858
- Dlx2 (distal-less homeobox 2): (TS20, knock-in reporter) PMID:11060228
- Flrt2 (fibronectin leucine rich transmembrane protein 2): (TS20, RNA in situ) PMID:35175194
- Dcx (doublecortin): (TS20, RNA in situ) PMID:35175194
- Id4 (inhibitor of DNA binding 4): (TS22, RNA in situ) PMID:35175194
- Dlx6os1 (distal-less homeobox 6, opposite strand 1): (TS22, RNA in situ) PMID:15376329
- Nos2 (nitric oxide synthase 2, inducible): (TS23, RNA in situ) PMID:24155296
